# increased cellular HMG-CoA level

Organism: Schizosaccharomyces pombe
Source: PomBase single-locus phenotype annotations

A cell phenotype observed in the vegetative growth phase of the life cycle in which the amount of HMG-CoA measured in a cell is higher than normal.

Genes whose perturbation gives this phenotype (1):
- cwh43 (glycosylceramide biosynthesis protein): cwh43-G753R (amino_acid_mutation, Not assayed or wild type, Other) PMID:30072439

Identifier: FYPO:0006965
Synonyms: increased cellular 3-hydroxy-3-methylglutaryl-CoA level; increased cellular HMG-CoA level during vegetative growth; increased cellular hydroxymethylglutaryl-CoA level
Parent terms: is a increased level of substance in cell during vegetative growth
